# GO0001823 mesonephros development

Organism: Mus musculus
Source: miEAA, miRWalk GO mature

microRNAs (1):
mmu-miR-124-3p
